Organism: Drosophila melanogaster
Source: Gene Ontology annotations
Aspect: molecular function
Evidence codes: IBA biological aspect of ancestor; IDA direct assay; IEA electronic annotation; ISS sequence or structural similarity

Genes annotated directly (6):
- CG9084 (uncharacterized protein): enables, IEA; IBA
- CG6938 (uncharacterized protein): enables, IBA; ISS PMID:34107250
- subdued (subdued): enables, IDA PMID:30700552; IBA
- CG32579 (uncharacterized protein): enables, IDA (part of plasma membrane phospholipid scrambling; occurs in plasma membrane) PMID:34107250
- scramb1: enables, IEA; IBA
- scramb2: enables, IEA; IBA; ISS PMID:11915949

Genes annotated directly: enables, IBA (4):
- Atg9 (Autophagy-related 9)
- CG10353 (uncharacterized protein)
- Tango5 (Transport and Golgi organization 5)
- CG32087 (uncharacterized protein)

GO term: phospholipid scramblase activity
Catalysis of the movement of phospholipids from one membrane bilayer leaflet to the other, by an ATP-independent mechanism.
Identifier: GO:0017128
Parent terms: is a intramembrane lipid carrier activity
